BAGL(WBbt:0003824)
Caenorhabditis elegans, WormEnrichr library Anatomic Associations WormBase 2018

Set type: genes associated with an anatomical structure

Genes (42):
- cah-2 (Putative carbonic anhydrase-like protein 2)
- csk-1 (Serine-threonine/tyrosine-protein kinase catalytic domain-containing protein;Tyrosine-protein kinase csk-1)
- dkf-2 (Serine/threonine-protein kinase dkf-2)
- eat-20 (Abnormal pharyngeal pumping eat-20)
- eat-4 (Major facilitator superfamily (MFS) profile domain-containing protein;putative vesicular glutamate transporter eat-4)
- egl-13 (HMG box domain-containing protein;Transcription factor egl-13)
- egl-2 (Potassium voltage-gated channel protein eag)
- ets-5 (ETS domain-containing protein;ETS domain-containing transcription factor ets-5)
- flp-10 (FMRF-Like Peptide)
- flp-11 (SPLDEEDFAPESPLQ-amide)
- flp-12 (FMRF-Like Peptide)
- flp-13 (SPSAVPLIRF-amide)
- flp-17 (FMRF-Like Peptide)
- flp-19 (WANQVRF-amide)
- frpr-18 (FMRFamide peptide receptor frpr-18)
- gcy-31 (Soluble guanylate cyclase gcy-31;guanylate cyclase)
- gcy-33 (Soluble guanylate cyclase gcy-33;guanylate cyclase)
- gcy-9 (Receptor-type guanylate cyclase gcy-9)
- glb-5 (Globin domain-containing protein)
- ins-1 (Insulin-like peptide INSL5)
- inx-19 (Innexin-19)
- mapk-15 (Mitogen-activated protein kinase 15)
- mgl-3 (G-protein coupled receptors family 3 profile domain-containing protein)
- mir-791 (miscRNA)
- mom-4 (Mitogen-activated protein kinase kinase kinase mom-4)
- ncs-1 (Neuronal calcium sensor 1)
- ncx-5 (Sodium/calcium exchanger membrane region domain-containing protein)
- nhr-83 (pseudo)
- nlp-3 (Neuropeptide-Like Protein)
- oig-8 (Ig-like domain-containing protein)
- olrn-1 (G_PROTEIN_RECEP_F1_2 domain-containing protein)
- pdl-1 (Phosphodiesterase delta-like protein)
- pef-1 (Serine/threonine-protein phosphatase with EF-hands pef-1)
- plc-1 (1-phosphatidylinositol 4,5-bisphosphate phosphodiesterase epsilon-1;Phosphoinositide phospholipase C)
- pmk-3 (Mitogen-activated protein kinase pmk-3;mitogen-activated protein kinase)
- src-1 (Tyrosine protein-kinase src-1)
- tax-2 (Cyclic nucleotide-binding domain-containing protein)
- tol-1 (TIR domain-containing protein)
- trp-1 (Transient receptor ion channel domain-containing protein;Transient-receptor-potential-like protein)
- tyra-3 (G-protein coupled receptors family 1 profile domain-containing protein)
- Y55D5A.1 (Mediator complex subunit 8)
- zig-4 (Zwei Ig domain protein zig-4)
